Bethlem myopathy 2
Homo sapiens, GenCC gene-disease validity submissions

Identifier: MONDO:0014655

Genes (1):
- COL12A1 (collagen type XII alpha 1 chain): strong (autosomal dominant, Ambry Genetics); strong (autosomal dominant, Genomics England PanelApp); limited (autosomal dominant, Illumina) PMID:24334604 PMID:24334769
